Organism: Caenorhabditis elegans
Source: Gene Ontology annotations
Aspect: biological process
Evidence codes: IMP mutant phenotype

Genes annotated directly (2):
- prde-1 (piRNA biogenesis factor prde-1): involved in, IMP PMID:24696457
- uad-2 (Chromo domain-containing protein): involved in, IMP PMID:34187893

GO term: positive regulation of piRNA transcription
Any process that increases the frequency, rate or extent of the synthesis of piRNA.
Identifier: GO:0140543
Parent terms: is a positive regulation of DNA-templated transcription; is a regulation of piRNA transcription
Regulates: positively regulates piRNA transcription
